# PTW/PP1 phosphatase complex

Organism: Dictyostelium discoideum
Source: Gene Ontology annotations
Aspect: cellular component
Evidence codes: IBA biological aspect of ancestor

A protein serine/threonine phosphatase complex that contains a catalytic subunit (PPP1CA, PPP1CB or PPP1CC) and the regulatory subunits PPP1R10 (PNUTS), TOX4 and WDR82, and plays a role in the control of chromatin structure and cell cycle progression during the transition from mitosis into interphase.

Genes annotated directly (1):
- med26 (hypothetical protein): part of, IBA

Identifier: GO:0072357
Parent terms: is a protein phosphatase type 1 complex
